regulation of cell shape
Rattus norvegicus, Gene Ontology annotations

Any process that modulates the surface configuration of a cell.

Identifier: GO:0008360
Parent terms: is a regulation of cell morphogenesis; is a regulation of biological quality
Child terms with annotated genes: regulation of embryonic cell shape (2); establishment or maintenance of cell polarity regulating cell shape (3); regulation of establishment or maintenance of cell polarity regulating cell shape (2)
Aspect: biological process
Evidence codes: IBA biological aspect of ancestor; IDA direct assay; IEA electronic annotation; IMP mutant phenotype; ISO sequence orthology; ISS sequence or structural similarity

Genes annotated directly (19):
- Arhgdia (Rho GDP dissociation inhibitor alpha): involved in, IMP PMID:23012358
- Ermn (ermin): acts upstream of or within, ISO | involved in, IEA; IBA; ISO
- Fgd4 (FYVE, RhoGEF and PH domain containing 4): involved in, IMP PMID:9668039
- Icam1 (intercellular adhesion molecule 1): involved in, IMP PMID:15087287
- Il6 (interleukin 6): involved in, IDA PMID:15845578
- Marcks (myristoylated alanine rich protein kinase C substrate): involved in, IDA PMID:16341931
- Myh10 (myosin heavy chain 10): acts upstream of or within, ISO | involved in, IBA
- Myo10 (myosin X): involved in, ISS; IBA; IEA; ISO
- Palm (paralemmin): acts upstream of or within, ISO | involved in, IEA
- Palm3 (paralemmin 3): involved in, IEA
- Palmd (palmdelphin): involved in, IEA
- Plxnb1 (plexin B1): involved in, IBA; IEA; ISO
- Plxnb2 (plexin B2): involved in, IBA; IEA; ISO
- Prag1 (PEAK1 related kinase activating pseudokinase 1): involved in, IMP PMID:27116701
- Ptn (pleiotrophin): involved in, IMP PMID:17881084
- Rhoj (ras homolog family member J): acts upstream of or within, ISO | involved in, IEA
- Rhoq (ras homolog family member Q): acts upstream of or within, ISO | involved in, IEA
- S100a13 (S100 calcium binding protein A13): involved in, IMP PMID:10921913
- S100b (S100 calcium binding protein B): involved in, IMP PMID:2229184

Genes annotated directly: involved in, ISO (20):
Nherf1, Dlg1, Kdr, Mir21, Syne3, Coch, Fam171a1, Vegfa, F11r, Bambi, Taok2, Ccl2, Ccl12, Epb41l3, Dapk3, Kit, Ccl24, Tpm1, Vil1, Aldoa

Genes annotated directly: involved in, IEA; ISO (11):
Arap1, Arhgap18, Ccl11, Ccl7, Dmtn, Fes, Fgd1, Hexb, Sema3e, Sema4a, Sema4d

Genes annotated directly: acts upstream of or within, ISO (21):
Anxa7, Arap3, Arhgap15, Arhgap35, Arhgef18, Cfdp1, Coro1a, F2, Fyn, Gas7, Gna12, Gna13, Myh9, Myl12b, Plekho1, Pxn, Rhou, Shroom3, Spta1, Ypel4, Zmpste24

Genes annotated directly: involved in, IBA (9):
Rhog, Rac3, C3h15orf62, Plxnd1, Plxnb3, Rdx, Rac1, Nf2, Rhobtb1

Genes annotated directly: involved in, ISS; ISO (13):
Anxa1, Baiap2, Csf1r, Dnmbp, Eps8, Fgr, Hck, Hpn, Mkln1, Popdc1, Ptk2, Ptk2b, Tbccd1

Genes annotated directly: involved in, IBA; ISO (5):
Cdc42ep1 Cdc42ep2 Cdc42ep4 Ezr Msn

Genes annotated directly: involved in, ISS; IEA; ISO (4):
- Ccl3 (C-C motif chemokine ligand 3)
- Crk (CRK proto-oncogene, adaptor protein)
- P2ry1 (purinergic receptor P2Y1)
- Lpar1 (lysophosphatidic acid receptor 1)

Further genes annotated to more specific terms (7):
Septin7, Cfl1, Parva, Parvb, Wdpcp, Kif3a, Mark2
